# single-stranded DNA exodeoxyribonuclease activity

Organism: Mus musculus
Source: Gene Ontology annotations
Aspect: molecular function
Evidence codes: IEA electronic annotation

Catalysis of the sequential cleavage of mononucleotides from a free 5' or 3' terminus of a single-stranded DNA molecule.

Genes annotated directly (1):
- Mgme1 (mitochondrial genome maintenance exonuclease 1): enables, IEA

Further genes annotated to more specific terms (9):
Exd2 Exo1 Exo5 Isg20 Meiob Pld3 Pole Polg Tatdn3

Identifier: GO:0008297
Parent terms: is a DNA exonuclease activity, producing 5'-phosphomonoesters
Child terms with annotated genes: single-stranded DNA 3'-5' DNA exonuclease activity (6); single-stranded DNA 5'-3' DNA exonuclease activity (4)
